Organism: Homo sapiens
Source: KEA3, ARCHS4.coexp library
Content: genes co-expressed with the kinase across public RNA-seq samples

Co-expressed genes (300):
TUBB4A ACAP3 ALDOC PDE2A PPP2R5B EVI5L REEP2 SLC4A3 CDK5R2 ENTREP2 CALM3 NDRG2 STX1B ARHGDIG ELAVL3 DNM1 NPTX1 RASD2 SLC12A5 CTNND2 CELF3 CNTNAP1 CHST1 CACNG7 GNG7
JPH3 MAP3K10 ATP1A3 FAM163B LRTM2 ADGRB2 VAMP2 CADM3 DIRAS1 FBXO41 PRRT2 ARHGEF25 CAMKK2 PRKAR1B KCNN1 ABR SYNGR3 SYP TTBK1 ABLIM2 CERS1 SOWAHA SPTBN2 GNAO1 SV2A
KCNJ4 ADGRB1 TPPP VSTM2L PCP4 MAPK8IP3 ASPHD1 MBP NCS1 UNC13A PPFIA3 CASKIN1 SNCB MPPED1 TMEM151A PRRT1 GNG13 NYAP1 DOCK3 CA11 TNK2 KCNIP4 LYNX1 ELFN2 PITPNM3
BRSK1 ASPNAT MAPK8IP1 CHRM1 DNAJC6 STXBP1 KCNS1 PRKCZ SYN2 EPB41L1 SLC8A2 OPCML KCNQ2 RPH3A GALNT9 DDN CAMK2B SLC25A23 TMEM151B PKD1 CPLX2 PDXP GABRG2 GRIK5 RASGRF1
SNPH GABRD STMN3 FBXO2 KIF3C FAIM2 LRP3 RIMS4 RIMS3 CALY CLIP3 DIRAS2 OLFM1 PDZD4 RBFOX3 FAM219A CBX7 KIF1A DUSP8 PIANP DLGAP1 KNDC1 PIP5K1C YWHAH RNF112
SH3GL2 PCP2 CRTC1 PAQR6 TEF NRGN KCNC1 RAB3A MTSS2 BSN KLC2 SULT4A1 GAS7 CAMK2A CEND1 SYNDIG1L SYNGR1 CTXN1 PVALB FBXL16 GABBR1 CAMK2N1 SHANK1 SPTBN4 SYT7
PNCK TMEM130 CDH22 CALB1 PHYHIP IQSEC3 PPP1R1B ARHGEF4 PALM BRSK2 CHRM4 GIT1 NSMF KCNJ9 ADCY5 HRH3 SCN2B ATP6V0A1 PDE1B CEP170B KCNA2 PI4KA LINGO1 TAFA5 SLC17A7
TOLLIP RAB6B ATP13A2 SEPTIN3 ANKRD24 ATP2B2 PPP3R1 LRRC4B PLEKHB1 NDRG4 LMTK1 CLSTN1 CALM1 ABCA2 UNC5A SMIM10L2A NRXN2 B3GAT1 NMNAT2 ADGRL1 FBXO44 CAMKK1 LGI3 GRIN2C SCRT1
GDI1 IGSF8 IQSEC2 ARNT2 KIAA0513 FAM131B CAMK1G SYN1 THY1 B4GAT1 GABBR2 PPFIA4 TMEM59L CLSTN3 TOM1L2 THRA KIFC2 SEPTIN5 KIAA1549L ITPR1 ENO2 MTURN HSPA12A CACNG3 RAPGEF4
RUNDC3A MAP1A CHN1 CAMTA2 NPTXR RBFOX1 SNAP25 ADAM11 IDS CRACDL CLCN4 HPCA PTPN5 APBA1 MAPRE3 PHF24 DLG4 GRIN1 DLGAP3 SRCIN1 KCNT1 GPR162 NCDN MAPT DGKZ
HPCAL4 HAPLN4 NGEF SNAP91 MAPK8IP2 CPLX1 CHD5 SLC22A17 MGAT3 PPP2R2C KCNC3 DNAJB2 PRR36 SLC6A17 SEZ6L2 KIF5A APBB1 AK5 PGBD5 MGAT5B TRPC3 ATP2B3 TMEM179 SMIM10L2B PACSIN1
HIPK4 CAMKV SH2D5 SCN4B PSD NAPB PNMA8B SV2B CA8 HCN2 GALNT17 KCNH3 SCAMP5 APLP1 SEPTIN4 STX1A AGAP2 ADCY1 RAP1GAP KCTD17 FRMPD4 CORO2B LMTK3 SLC25A22 JPH4

Kinase: PRKCG (protein kinase C gamma)
